Opitz GBBB syndrome
Xenopus tropicalis, Alliance of Genome Resources disease annotations

A syndrome that is a congenital midline malformation syndrome that is characterized by hypertelorism, hypospadias, cleft lip/palate, laryngotracheoesophageal abnormalities, imperforate anus, developmental delay, and cardiac defects and that has material basis in mutation in the MID1 gene on chromosome Xp22.

Identifier: DOID:0080697
Synonyms: BBBG1; GBBB1; GBBB syndrome; hypertelorism-hypospadias sydrome; hypertelorism with esophageal abnormalities and hypospadias; hypertelorism with esophageal abnormality and hypospadias
Parent terms: is a X-linked recessive disease; is a hypospadias; is a cleft palate; is a Hypertelorism; is a Telecanthus
Evidence codes: IEA electronic annotation

Associated genes (3):
- mid1 (midline 1): implicated via orthology, IEA based on MID1 (Hsa), Mid1 (Mmu)
- trim67 (tripartite motif containing 67): implicated via orthology, IEA based on madd-2 (Cel)
- trim9 (tripartite motif containing 9): implicated via orthology, IEA based on madd-2 (Cel)
